Fragile X Tremor/Ataxia Syndrome
Homo sapiens, Harmonizome dataset DisGeNET Gene-Disease Associations

Link: https://www.disgenet.org/browser/0/1/0/C1839780
Set type: disease
Association: gene-disease associations curated from genetic association studies
Measurement: genetic association by data aggregation from genome-wide association and other genetic association studies

Genes (58):
APOE, ASPSCR1, ATM, ATXN10, BEAN1, BRCA2, C9orf72, CDK5, DAXX, DCTN4, DGCR8, DIP2B, DOCK11, DROSHA, EXOSC7, FANCD2, FMR1, FXN, GRM5, GTF2H1, HDAC3, IGF2R, IGFALS, IL10, IL13,
IRF2BPL, KHDRBS1, LMNA, MAK16, MTOR, NOP56, NUFIP2, NUP62, PLA2G1B, PLA2G2A, PLA2G6, PLB1, PNO1, PPP2R2B, PSEN1, PTBP1, PTTG1, RAD23A, RAD23B, RAN, RBMS3, SGCA, SLC1A3, SOD1, SQSTM1,
SRRM2, TARDBP, TK2, TRA2A, UBQLN2, UBR4, VIM, YWHAZ
